GO term: tRNA wobble uridine modification
Species: Pseudomonas aeruginosa PAO1
Database: Gene Ontology annotations
Description: The process in which a uridine at position 34 of a tRNA is post-transcriptionally modified. The wobble nucleoside of the tRNA sequence  (position 34) corresponds to the first position of the anticodon.
Identifier: GO:0002098
Parent terms: is a tRNA wobble base modification
Child terms with annotated genes: tRNA wobble position uridine thiolation (6)
Aspect: biological process
Evidence codes: IBA biological aspect of ancestor; IEA electronic annotation; ISS sequence or structural similarity

Genes annotated directly (4):
- PA0775 (tRNA (cmo5U34)-methyltransferase): involved in, IEA; IBA
- PA0774 (tRNA (mo5U34)-methyltransferase): involved in, IEA
- gidA (tRNA uridine 5-carboxymethylaminomethyl modification protein GidA): involved in, IEA; IBA; ISS PMID:17062623
- PA1643 (tRNA 2-selenouridine synthase): involved in, IEA; IBA

Genes annotated directly: involved in, IBA (4):
- PA0344 (hypothetical protein)
- PA3456 (tRNA 5-methylaminomethyl-2-thiouridine biosynthesis bifunctional protein MnmC)
- PA5440 (peptidase)
- PA5567 (tRNA modification GTPase TrmE)

Further genes annotated to more specific terms (6):
PA1564, PA2605, PA2606, PA2607, PA2608, trmU
